asparaginyl-tRNA aminoacylation (GO:0006421)
Mus musculus, miEAA, GO Annotations indirect mature

microRNAs (2):
mmu-miR-3108-5p, mmu-miR-340-5p
